# GOBP_REGULATION_OF_CEREBELLAR_GRANULE_CELL_PRECURSOR_PROLIFERATION

Organism: Mus musculus
Source: MSigDB 2026.2.Mm, GO biological process

regulation of cerebellar granule cell precursor proliferation

Members (8):
- Skor2 (SKI family transcriptional corepressor 2)
- Cend1 (cell cycle exit and neuronal differentiation 1)
- Fgf2 (fibroblast growth factor 2)
- Shh (sonic hedgehog signaling molecule)
- Egf (epidermal growth factor)
- Slc6a4 (solute carrier family 6 (neurotransmitter transporter, serotonin), member 4)
- Igf1 (insulin-like growth factor 1)
- Gpr37l1 (G protein-coupled receptor 37-like 1)

Exact source: GO:0021936
